Organism: Arabidopsis thaliana
Source: AGRIS AtRegNet

Confirmed direct targets, PMID 25533953 (6):
- VND7 (vascular related NAC-domain protein 7)
- IRX6 (COBRA-like extracellular glycosyl-phosphatidyl inositol-anchored protein family)
- MYB46 (myb domain protein 46)
- BGLU46 (beta glucosidase 46)
- PAL4 (phenylalanine ammonia-lyase 4)
- IRX9 (Nucleotide-diphospho-sugar transferases superfamily protein)

Transcription factor: AT5G51190
